Organism: Homo sapiens
Source: Enrichr library lncHUB lncRNA Co-Expression
Set type: genes whose expression correlates most with the named gene across public RNA-seq samples
Resource: https://amp.pharm.mssm.edu/lnchub/

Genes (100):
AIF1 AKNA AMY1A AMY1B AMY1C AMY2A AMY2B AQP12A AQP12B ARHGAP25 ARHGAP30 ARHGAP9 BANF2 BIN2 C1orf162 CASP9 CD1D CD37 CD4 CD48 CD53 CEL CELA2A CELA2B CELA3A
CELA3B CLPS CLPSL1 CPA1 CPA2 CTRB1 CTRB2 CTRC CTRL CUZD1 CYTH4 DOCK2 DOCK8 DPEP2 ERP27 EVI2B FERMT3 FGD2 FLI1 FMNL1 GIMAP1 GMFG GP2 GPHA2 GPSM3
GUCA1C HCLS1 HVCN1 IKZF1 IL16 ITGAL KIRREL2 LAIR1 LAPTM5 LCP2 LGALS14 MFNG MKNK1 MPEG1 NCKAP1L NR5A2 PDIA2 PIK3R5 PLA2G1B PNLIP PNLIPRP1 PRSS1 PRSS2 PRSS3 PTF1A
PTPRC RASAL3 RBPJL RCSD1 REG1B REG3G RIPOR2 SASH3 SCIMP SELPLG SERPINI2 SH2D3C SLA SMAP2 SNX20 SYCN TEX11 TIPE2 TMC8 TMED6 TMEM131L TPST2 TRAF3IP3 VAV1 WAS

Gene set: LINC01624
